CDK17 (cyclin dependent kinase 17)
Homo sapiens, KEA3, STRING.bind library

Content: physical partners from STRING

Interacting proteins (129):
A1BG-AS1, AARS1, AARS2, ANAPC1, ANAPC10, ANAPC11, ATM, AURKA, AURKB, AURKC, BUB1, BUB1B, BUB3, CABLES1, CACUL1, CCNA1, CCNA2, CCNB1, CCNB2, CCNB3, CCNC, CCND1, CCND2, CCND3, CCNE1,
CCNE2, CCNH, CCNK, CCNL1, CCNL2, CCNQ, CCNT1, CCNT2, CDC16, CDC20, CDC20B, CDC23, CDC27, CDC45, CDC6, CDC7, CDK12, CDK13, CDK4, CDK6, CDKN1A, CDKN1B, CDKN1C, CEP97, CETN2,
CKAP5, CKS1B, CKS2, CLIP4, CNPPD1, CNTRL, CUL1, CUL3, DBF4, DBF4B, DCAF7, DYNC1H1, E2F1, E2F2, E2F3, E2F4, E2F5, E2F6, FZR1, GAPDH, GIPC1, GIPC2, GIPC3, HSP90AA1, HSP90AB1,
IFT25, KIF24, KIF2A, KIF2C, LONRF2, MAD2L1, MCM10, MCM2, MCM3, MCM4, MCM5, MCM6, MCM7, MCM8, MCM9, MCMDC2, MRE11, NOP10, ORC1, ORC2, ORC5, PAFAH1B1, PIDD1, PLK1, PLK2,
PLK3, PLK4, PPP2CB, PPP2R2A, PRKAA1, PRKAA2, PRMT5, PSMC4, PSMD6, PTMA, RAB3IL1, RAB3IP, RB1, RBL1, RBL2, RPA2, RPA4, SFI1, SKP1, SPDYA, STN1, TDRD7, TONSL, TRAP1, UBE2D1,
UBE2D2, UBE2D3, UBE2D4, WDR38
